Organism: Rattus norvegicus
Source: miRDB v6.0
Method: targets predicted by MirTarget, scored from 50 to 100; a score above 80 is most likely real

Predicted targets, score 80 to 90 (41):
- Armc8 (armadillo repeat containing 8)
- Baalc (BAALC binder of MAP3K1 and KLF4)
- Brd9 (bromodomain containing 9)
- Btf3 (basic transcription factor 3)
- Cacna1d (calcium voltage-gated channel subunit alpha1 D)
- Cox19 (cytochrome c oxidase assembly factor COX19)
- Cyb561 (cytochrome b-561)
- Cyfip2 (cytoplasmic FMR1 interacting protein 2)
- Dbt (dihydrolipoamide branched chain transacylase E2)
- Dclre1a (DNA cross-link repair 1A)
- Diaph1 (diaphanous-related formin 1)
- Eipr1 (EARP complex and GARP complex interacting protein 1)
- Fam91a1 (family with sequence similarity 91, member A1)
- Fzd4 (frizzled class receptor 4)
- Gps1 (G protein pathway suppressor 1)
- Hspa12a (heat shock protein family A (Hsp70) member 12A)
- Hus1 (HUS1 checkpoint clamp component)
- Impdh1 (inosine monophosphate dehydrogenase 1)
- Khdrbs1 (KH RNA binding domain containing, signal transduction associated 1)
- Lrpap1 (LDL receptor related protein associated protein 1)
- Man1a1 (mannosidase, alpha, class 1A, member 1)
- Mllt1 (MLLT1, super elongation complex subunit)
- Myh7b (myosin heavy chain 7B)
- Nat8l (N-acetyltransferase 8-like)
- Nrcam (neuronal cell adhesion molecule)
- Nxpe3 (neurexophilin and PC-esterase domain family, member 3)
- Orai2 (ORAI calcium release-activated calcium modulator 2)
- Pom121l2 (POM121 transmembrane nucleoporin-like 2)
- Prpf4b (pre-mRNA processing factor 4B)
- Ptpn2 (protein tyrosine phosphatase, non-receptor type 2)
- Rbm4b (RNA binding motif protein 4B)
- Sack1d (scaffolding CK1 anchoring protein D)
- Scpppq1 (secretory calcium-binding phosphoprotein proline-glutamine rich 1)
- Slc35b2 (solute carrier family 35 member B2)
- Slc37a4 (solute carrier family 37 member 4)
- Smg7 (SMG7 nonsense mediated mRNA decay factor)
- Socs5 (suppressor of cytokine signaling 5)
- Tbc1d5 (TBC1 domain family, member 5)
- Tjp1 (tight junction protein 1)
- Tpd52l3 (TPD52 like 3)
- Zfand6 (zinc finger AN1-type containing 6)

Predicted targets, score 90 to 100 (11):
- Fzd6 (frizzled class receptor 6)
- Gpbp1 (GC-rich promoter binding protein 1)
- Sema5a (semaphorin 5A)
- Tmem50a (transmembrane protein 50A)
- Pwp1 (PWP1 homolog, endonuclein)
- Jrk (Jrk helix-turn-helix protein)
- Tmem178a (transmembrane protein 178A)
- Kpna3 (karyopherin subunit alpha 3)
- Ybx1 (Y box binding protein 1)
- Arvcf (ARVCF, delta catenin family member)
- Bicd2 (BICD cargo adaptor 2)

microRNA: rno-miR-666-3p
